Organism: Homo sapiens
Source: miEAA, miRTarBase mature

microRNAs (3):
hsa-miR-16-5p, hsa-miR-374b-5p, hsa-miR-34a-5p

microRNA set: STRAP
